Organism: Aspergillus nidulans FGSC A4
Source: Gene Ontology annotations
Aspect: molecular function
Evidence codes: IEA electronic annotation

Genes annotated directly: enables, IEA (4):
- ANIA_07151 (protein rhaE)
- ANIA_05306 (uncharacterized protein)
- ANIA_00711 (uncharacterized protein)
- ANIA_08465 (protein rhaF)

GO term: alpha-L-rhamnosidase activity
Catalysis of the hydrolysis of terminal non-reducing alpha-L-rhamnose residues in alpha-L-rhamnosides.
Identifier: GO:0030596
Parent terms: is a hydrolase activity, hydrolyzing O-glycosyl compounds
